Organism: Mus musculus
Source: Alliance of Genome Resources disease annotations
Evidence codes: IEA electronic annotation

Associated genes (1):
- Nr5a1 (nuclear receptor subfamily 5, group A, member 1): implicated via orthology, IEA based on NR5A1 (Hsa)

Disease: 46,XY sex reversal 3
A 46 XY sex reversal characterized by an XY karyotype, phenotypically female genitalia and failure to develop secondary sexual characteristics at puberty including menstruation that has material basis in heterozygous mutation in the NR5A1 gene on chromosome 9q33.3.
Identifier: DOID:0111772
Synonyms: 46,XY Gonadal Dysgenesis, Complete or Partial, With or Without Adrenal Failure; 46,XY Sex Reversal, Partial or Complete, NR5A1-Related; DISORDER OF SEX DEVELOPMENT, 46,XY, NR5A1-RELATED; SRXY3; XY sex reversal, with or without adrenal failure
Parent terms: is a autosomal dominant disease; is a 46,XY complete gonadal dysgenesis
